Organism: Rattus norvegicus
Source: miEAA, GO Annotations indirect mature

microRNAs (2):
- rno-miR-124-3p
- rno-miR-29b-3p

microRNA set: cardiac cell fate specification (GO:0060912)
